# THAP7 (THAP domain containing 7)

Organism: Homo sapiens
Source: TransmiR v3, ChIP-seq

Level 1: binding at a predicted promoter (10):
hsa-mir-12136, hsa-mir-1244-1, hsa-mir-130b, hsa-mir-1470, hsa-mir-301b, hsa-mir-4712, hsa-mir-6515, hsa-mir-658, hsa-mir-6755, hsa-mir-8072

Level 2: binding at a promoter supported by high-throughput data (9):
hsa-mir-3181, hsa-mir-612, hsa-mir-6816, hsa-mir-5094, hsa-mir-5009, hsa-mir-659, hsa-mir-586, hsa-mir-6868, hsa-mir-589
